cellular response to calcium ion starvation
Bos taurus, Gene Ontology annotations

Any process that results in a change in state or activity of a cell (in terms of movement, secretion, enzyme production, gene expression, etc.) as a result of deprivation of calcium ions.

Identifier: GO:0072732
Synonyms: cellular response to calcium starvation
Parent terms: is a cellular response to starvation
Aspect: biological process
Evidence codes: IEA electronic annotation; ISS sequence or structural similarity

Genes annotated directly (2):
- MCU (mitochondrial calcium uniporter): involved in, IEA
- ALB (albumin): involved in, IEA; ISS
